Transcription factor: FOXN1 (forkhead box N1)
Species: Homo sapiens
Database: ChEA3 tissue library, circulatory
Content: genes co-expressed with the factor in samples of this tissue

Co-expressed genes (300):
RP11-96J19.1 RP11-370I10.4 CTD-3214H19.16 GPR50 LRRTM1 RP11-216M21.4 KRT74 MT1CP NIFKP7 AC092384.1 PRSS33 SLC29A4P2 CTA-246H3.8 RBM22P5 RP11-448K10.1 H2AZP5 RP11-349G13.2 TMEM97P1 RPSAP65 GAGE2A RP11-1149M3.2 LAMTOR3P1 RP11-350O14.18 GLT6D1 RP1-153P14.3
CBLL2 CIMAP2 PRR23D2 GHRH AFM PRR23D1 RP3-406C18.2 CTD-2545M3.6 MAGEA9B RP13-644M16.5 COX5BP7 DUX4L32 RP11-38J22.2 AC004840.8 ERAS RPL31P41 RP11-788A1.1 CIR1P2 KRT8P34 ZKSCAN8P2 AC004066.2 C1GALT1P3 ATOH7 UNGP3 BUD31P2
GABRD RP11-417J1.3 NTMT2 EDN2 PRR5-ARHGAP8 RP11-746P2.3 AC138645.1 LY6D RP11-659G9.1 RPS15P9 RP11-155G14.1 FAM25EP DUX4L34 RP11-231P20.5 SPDEF HMGB1P35 ANKRD31 CH17-262O2.1 RP11-811I15.1 RP11-407P15.2 SLC26A10P AC004461.4 OVOL3 HMGB2P1 BTF3L4P1
IL22RA1 TRIM50 RP11-986G18.3 CATSPERD KLRC3 RP11-347H15.1 AC105402.3 CYP2C18 CCT8L1P HESX1 CFAP47 AC025263.3 NCOR1P1 ACCSL RPL23AP10 PRDM13 RP11-57A19.4 OVOL2 SSMEM1 OR5D13 ACOT6 H1-6 RP11-381E24.4 GNGT1 RPL23AP67
MSLNL OR11H7 CALCR RBM11 SIGLECL1 HUS1B AC018892.9 LRTM2 ZSCAN5DP NIFKP6 RP11-18O15.1 PROC RP11-73B2.6 OR4M1 H2AB2 NOX1 SERPINA6 TRIM26BP KREMEN2 PGLYRP3 RP11-417N10.5 RP11-480G7.2 KRT8P38 SGO1P2 GFY
AC087350.1 KCNC1 KRT18P43 HENMT1 DLX1 NPIPB7 SMIM24 NETO1 ANKRD34B FCRL4 KRT18P9 AGGF1P1 ACY3 XXBAC-B444P24.10 TRIML1 AK8 NENFP1 CFL1P5 SMIM45 MT2P1 CENPH OR5AS1 CRYAA SPMAP2 P2RX2
KLHL14 HELT UBA52P7 SOWAHB C1QL1 S100A2 DFFBP1 MAGEC3 CRYBG2 TBC1D3P1 LARGE2 SLC48A1 CTC-455F18.3 HOXD11 RP11-578O24.2 CSPG5 CD70 NBEAP3 FGFR4 CTAGE8 RP11-725G5.3 RPL39P34 UGT2B7 OR10H4 RP1-209B5.2
CTB-54O9.9 SNRPFP4 RPL39P36 RIPPLY2 NOTUM C1orf146 MAD2L2 KCNK4 PAX2 ITGB3BP CORT KLRC2 TRAV29DV5 TMEM89 UCN2 CATSPERQ GCM2 IGFL1 PSKH2 KCNK9 BBOX1 RFC5P1 DKKL1 CYP4F29P CH17-124M20.1
CNGB3 CLRN2 RP11-684B20.1 RP11-561N12.1 RP11-551L14.7 CTA-268H5.9 RP11-731D1.3 CFAP141 SYP DRC10 OR4K5 CTC-260E6.9 OR9G9 TBC1D3C RP11-728D14.6 RSL24D1P6 RFPL4AP7 AL133475.1 RP11-290L7.3 CTD-2526A2.5 KRTAP22-2 OR8U1 OR8U8 AF146191.8 USP43
IL6RP1 NDUFA5P7 ADGRB1 CDY22P CYP2C56P MTCO2P31 RP11-460N20.7 OR4N5 XTBD1P3 C2orf69P2 C1QTNF8 IL36G TP73 BRSK2 RECQL4 HAPLN2 SHISA8 FBXO2 VN1R65P ARHGEF16 SETD6 CFAP90 KLF1 RP13-726E6.2 RP11-10A7.1
IGKV6D-41 POU5F1 XCR1 RP11-501C14.7 PDYN LY6K ALKBH2 BEGAIN OR8B7P EIF4EBP2P3 SLC4A1APP2 GAD1 CTD-2117L12.3 RP11-727A23.1 ZBED10P OR5A2 FAM156B ZIC2 NLRP9P1 MNX1 BPIFA1 NLRP3P1 PHF21B CFAP77 FAHD2B
CICP22 ROPN1L HMGB4 TRIM7 OR10H2 KCNQ4 LCE2B ZNF602P GRB7 CUX2 SPINT2 RHEBL1 H1-7 LL0XNC01-116E7.5 NEUROG2 CCDC74B AC096582.8 RP11-368M16.5 AC004383.3 ID1 COCH SLC25A1P1 HCG4P7 RP11-356O22.4 RP11-616M17.1
